N-acylneuraminate cytidylyltransferase activity
Xenopus laevis, Gene Ontology annotations

Catalysis of the reaction: CTP + N-acylneuraminate = diphosphate + CMP-N-acylneuraminate.

Identifier: GO:0008781
Synonyms: CTP:N-acylneuraminate cytidylyltransferase activity
Parent terms: is a cytidylyltransferase activity
Aspect: molecular function
Evidence codes: IEA electronic annotation

Genes annotated directly (1):
- cmas.L (cytidine monophosphate N-acetylneuraminic acid synthetase L homeolog): enables, IEA
